Organism: Homo sapiens
Source: ChEA3 tissue library, upper GI
Content: genes co-expressed with the factor in samples of this tissue

Co-expressed genes (300):
KLLN, LRTM1, RP11-179A10.2, SENP7, NABP1, GMFB, BAP1, NKX3-1, HMGN1P14, RP13-93L13.2, ZNF414, RP11-154D6.2, SLITRK2, RP5-994D16.11, PRCP, RP3-455H14.1, TTC39C, RPS3AP46, ARID3A, GPM6A, HTATSF1P1, TRIM41, PPM1N, RP11-93O17.2, PPARA,
FADS3, CRB1, ZNF26, NOG, RP11-217O12.1, OR4C50P, SLC2A4, SHOX, ZNF268, HS3ST1, SLC13A5, RIC8B, EYA1, SULT1A1, NR6A1, AC006509.7, PCDHB1, PLEKHA3, SLC3A1, SYT14, SLC30A7, NTNG1, BTBD7P1, ANKRD1, TPH1,
HS3ST3B1, OSBPL6, MYOG, PCDHGA10, WIPF3, SCIN, ADAM17, RP11-93H10.1, MIXL1, GCNT4, CACNA1A, HMGB1P32, RP11-22C8.1, SPATA4, KLHL34, TMEM106B, LCMT2, TTC19, RDH11, GTF2IP13, PRRG3, ME2, EIF3LP3, RP11-347C12.9, NF1P6,
MIA2, CCNI2, SCYL3, GSTM3, SLC60A2P1, GRIN2A, OR9Q1, OR2AH1P, SINHCAFP3, RP11-484L7.1, RP11-325O24.5, BROX, PTEN, ZNF397, ZNF70, SENP5, HSPA8P17, PLCE1, PLD5, RP11-229P13.2, COX7B, RP11-617J18.1, RP11-415I12.1, SOCS2, ZNF426,
BICC1, LMO3, SDC3, AC000367.1, MIMS1, DCD, EMX2, ZNF557, TRABD2A, APOOL, RP11-290O12.1, MSR1, ARHGEF26, CTD-2299E8.1, GIGYF1, USF1, HEPACAM, RPL13AP, ZNF541, OR52N4, L2HGDH, SSX9P, KRT18P16, ZBTB20, UGT2B11,
RP11-24B13.2, RPL23AP26, FAM124A, BTN3A2, MMAB, LLNLF-187D8.1, USP8, GDPGP1, RP1-34L19.1, MGAT2P1, GVINP2, THUMPD1P1, RPSAP67, CARD8, WDR43, NPM1P40, CTD-2224J9.8, RNF6P1, CADPS, SPATA17, RPSAP48, NLRP9P1, SRGAP1, MARCHF6, KLHL30,
GABBR2, RGS16, PLA2G4C, CTD-2062F14.2, PCNX2, RP11-609L23.2, SLX4IP, XKR3, IGLV3-12, CDIN1, RP11-77P16.1, IGBP1P4, RP11-64C12.7, ZSWIM1, RPS2P41, AC025750.7, ZNHIT1P1, CALM1P2, RP11-628J14.1, IREB2, ITGAX, RPS26P56, RP11-66N5.2, PAX5, EIF3KP3,
NDUFS5P5, MACC1, ZNF280B, IMMP1LP3, UBE2W, GNAI2P2, SRSF6, AC016772.4, RIT1, RP11-115D7.3, RP11-115A15.4, GBP1P1, RIC3, RP11-561N12.2, BMPR1B, TERF1P3, RP11-1072C15.7, RP5-928E24.4, TFDP2, GPR32P1, ELL2P3, SCAND2P, RP11-143N13.3, HAO1, MARK2P15,
RNASEH2B, HNRNPKP5, ZNHIT1, RP13-977E11.1, RP11-586E1.1, RPL32P28, LMOD3, FGF12, NKX2-5, TUBB4BP2, MTND2P24, MIX23, RP11-507K13.6, RP11-466G12.2, RP11-521P1.1, TULP4, RP11-100N3.2, RP6-166C19.22, EEF1B2P5, IL4, RP11-44N17.1, RPS17P15, SIX3, NPM1P42, RPL35AP23,
AC008810.1, AL135745.1, RP11-60C6.3, LL0XNC01-16G2.1, PARD6B, CPEB1, ATAD3C, RP11-142L4.2, RPL23AP31, RP11-497J7.1, RP11-681L4.2, FAM231C, BZW1, RP11-694O4.1, USP27X, OR4G2P, RPS10P27, CFHR5, ZNF7, RPS26P49, VN1R8P, KRT18P8, ZNF83, PAN3, SFI1,
RP11-354K4.1, OR7D1P, HNRNPCP10, ADH6, FYTTD1P1, FBXO33, YIPF4, ZNRF4, CTC-461H2.3, CTD-2102P23.1, MAFF, RP11-336N8.1, MRPS18BP2, C10orf67, RBM22P2, CDRT15P5, AC073465.1, RP1-321E8.4, GOLGA6B, CHST12, B3GAT2, ZFAND6P1, FBXL17, RP11-38O23.4, NUDT19P4,
MED15P7, RP11-589M4.2, RPL39P26, OR8H2, PGBD4, PRSS46P, RNF152, AC109486.1, AMZ2P2, RP11-1217F2.22, SPMAP1, CNOT6L, RP11-474C8.3, RPL34P3, COMP, SLAMF1, AC098614.3, RP11-435O11.5, AC006326.3, AVL9, FAM107A, RP11-25P11.2, RP11-368M16.7, RPL36P20, FCER2

Transcription factor: ESRRB (estrogen related receptor beta)
